Abnormality of the skeletal system
Homo sapiens, DisGeNET, curated associations

UMLS: C4021790
Class: Anatomical Abnormality

Associated genes (8):
- PCGF2 (polycomb group ring finger 2): score 0.30; GENOMICS_ENGLAND; 1 papers
- APC2 (APC regulator of Wnt signaling pathway 2): score 0.30; GENOMICS_ENGLAND; 1 papers
- WDR37 (WD repeat domain 37): score 0.30; GENOMICS_ENGLAND; 1 papers
- ZNF292 (zinc finger protein 292): score 0.30; GENOMICS_ENGLAND; 1 papers
- SUZ12 (SUZ12 polycomb repressive complex 2 subunit): score 0.30; GENOMICS_ENGLAND; 1 papers
- INTS1 (integrator complex subunit 1): score 0.30; GENOMICS_ENGLAND; 1 papers
- TMCO1 (transmembrane and coiled-coil domains 1): score 0.30; GENOMICS_ENGLAND; 1 papers
- ZMIZ1 (zinc finger MIZ-type containing 1): score 0.30; GENOMICS_ENGLAND; 2 papers
